Transcription factor: MBD3 (methyl-CpG binding domain protein 3)
Species: Homo sapiens
Database: ChEA3 tissue library, adipose
Content: genes co-expressed with the factor in samples of this tissue

Co-expressed genes (300):
CPTP, ZNF787, SCAND1, IRF2BP1, DVL1, TRMT61A, FAAP100, FBXW5, COPE, ABHD16B, TSSC4, CSNK1G2, ZNF768, PIAS4, ADRM1, RPUSD1, FASTK, YIPF2, CHLSN, MRPL4, STK11, SLC39A3, MCRIP1, CDC34, SIRT6,
OGFR, SELENOO, PIGQ, ASPSCR1, FBXL15, STRN4, PTDSS2, POLRMT, DOHH, PEX10, KIAA2013, TBL3, CTBP1, C8orf82, ANTKMT, TMEM250, TSR3, SAC3D1, ADCK5, ZNHIT2, LRFN4, UBXN6, DDA1, MRPL28, RABL6,
ZGPAT, MIIP, SAMD1, RBM42, BSG, GNA11, NR2F6, CACTIN, NR1H2, CIAO3, ABHD17A, ZNF524, MZT2B, LRP3, ATG4D, UBE2J2, TMUB1, CCDC106, FAM174C, B3GAT3, CAVIN3, PFKL, CTU1, RAB40C, MRPS34,
RHBDD3, PPP1R37, PUF60, NCLN, MRM1, MRPL41, SSBP4, MPG, MRPL38, E4F1, OAZ1, ABHD8, BBLN, ARFRP1, SLC75A1, AXIN1, PIN1, MACROD1, PANK4, LONP1, RNH1, NT5C, SCRIB, LRRC47, SGTA,
SLX9, ZNF672, PWWP2B, HMG20B, NUDT16L1, ZNF579, TAF6L, JOSD2, POP7, MAP3K10, COMMD5, ALG12, LMF1, ZNF837, MON1A, MLF2, TMEM129, OXLD1, RFNG, PLEKHJ1, ENTR1, ECI1, YIF1A, SLC38A10, TMEM115,
MRPS12, TMEM161A, MRPS26, AURKAIP1, CORO1B, MAP2K2, BTBD2, SLC66A1, GIPC1, SPHK2, CHMP1A, RPS19BP1, TUSC1, CEP170B, TSPO, BORCS6, NECAB3, HSPBP1, UBTD1, BAD, NOSIP, RABEP2, C1orf159, BCAT2, GPAA1,
LYPLA2, B3GALT6, CCDC85B, FPGS, PTGES2, MED26, SLC33A2, FAM53A, TIMM13, PGP, GTPBP6, RCC1L, TPGS1, LRRC45, IKBKG, CLUH, CAPN10, DGCR6L, SCYL1, AP5Z1, ENDOG, SELENOM, YIF1B, RHOD, GNB1L,
DPP7, SLC25A11, MLST8, TOLLIP, PGAP6, MIB2, TSEN34, NDUFS8, PHPT1, MPST, NDUFA11, EXOSC4, NELFA, BOP1, NME3, SPSB2, PAOX, ZBTB17, SLC27A4, LMAN2, ARMC6, IMPDH1, SDHAF1, NELFB, MTG2,
CCDC22, PAXX, AKT1, TOM1, FLYWCH2, PSMD3, TP53I13, DHX30, LSM4, FBXW9, TIGD5, THAP4, SSNA1, TUBB6, EVI5L, TRABD, ENTPD6, PRKAR1B, DDX49, NACC1, ABCB8, UQCC4, GET4, PPP1R16A, ISOC2,
CTDP1, NDUFV1, GPS1, VPS37D, ALKBH7, HPS6, GJD3, ATG4B, NFKBIL1, ZFTRAF1, GLI4, AP2A1, ZNF771, PTRH1, ZMYND19, NAA38, SARS2, ALDH16A1, AJM1, APBA3, SCAP, TWF2, TBCB, PSMG3, PDF,
FDX2, ZNF628, FAM89B, LRPAP1, TELO2, AP2S1, MYPOP, RPS6KA4, TUBGCP2, ARHGEF18, ZNF668, LIN7B, GAS2L1, DNAAF5, TTLL12, APRT, ATAD3A, ARSA, FZR1, COX8A, NUDT22, PLPP7, WIZ, SBF1, DUS3L,
RNF126, DUS1L, NOC2L, THAP7, AC004967.7, CAPN15, HACL2, MCRIP2, ACADS, GMEB2, CD320, ZFPL1, ZNRD2, LRWD1, MRPL57, SCO2, TM9SF1, PRR22, DNAJC5, MEX3D, CENPB, LRRC41, ADAT3, NHP2, THOP1
